# FBXW11

Organism: Homo sapiens
Source: Harmonizome dataset Pathway Commons Protein-Protein Interactions
Set type: interacting protein
Association: protein-protein associations from low-throughput or high-throughput protein-protein interaction data
Measurement: association by data aggregation

F-box and WD repeat domain containing 11. This gene encodes a member of the F-box protein family which is characterized by an approximately 40 amino acid motif, the F-box. The F-box proteins constitute one of the four subunits of ubiquitin protein ligase complex called SCFs (SKP1-cullin-F-box), which function in phosphorylation-dependent ubiquitination. The F-box proteins are divided into 3 classes: Fbws containing WD-40 domains, Fbls containing leucine-rich repeats, and Fbxs containing either different protein-protein interaction modules or no recognizable motifs. The protein encoded by this gene belongs to the Fbws class and, in addition to an F-box, contains multiple WD40 repeats. This gene contains at least 14 exons, and its alternative splicing generates 3 transcript variants diverging at the presence/absence of two alternate exons. [provided by RefSeq, Jul 2008] (NCBI Entrez Gene Database, 23291)

Genes (226):
ACACA, ACSL3, ALB, AMER1, AMFR, AMOT, ANKHD1, ANKRD28, APC, ARFGEF1, ARFGEF2, ARIH1, ATAD3A, ATAD3B, ATF4, ATG3, ATG4B, ATG7, ATP2B1, ATP5F1B, ATP5F1D, ATP5PB, ATP5PD, ATP5PF, ATP5PO,
ATXN10, AXIN1, BCL2L11, BORA, BTG1, BTG2, BTRC, CALML5, CASP3, CDC25A, CDC25B, CDC34, CEP57, CERS2, CHP1, CHTOP, CHUK, CLPX, CLSPN, CNTNAP1, COPS4, COPS5, CTNNB1, CUL1, CUL2,
CUL3, CYB5R1, DAGLB, DEPTOR, DYNLL1, DYNLL2, EDC4, EEF2K, ELOB, EPB41L2, EPB41L3, FAF1, FANCM, FASTKD4, FAU, FBXO5, FYCO1, GHR, GIMAP5, GLI2, GPRASP2, GSK3B, H2AC12, H2AC13, H2AC14,
H2AC19, H2AC20, H2AC25, H2AC4, H2AC6, H2AC7, H2AJ, H4C6, HADHA, HADHB, HDAC3, HIVEP1, HIVEP2, HNRNPA2B1, HSD17B12, HSP90AA1, HSP90AB1, HSPA1L, HSPA2, HSPA6, HSPA7, ICAM2, IFNAR1, IKBKB, IKBKE,
IKBKG, IPO9, IQGAP2, IRAK1, KDR, KEAP1, KHDRBS2, KLHL22, KPNA2, KRT79, KRT84, LRP6, LRPPRC, MAP1A, MAP1B, MAP1LC3A, MAP1LC3B, MAP1LC3B2, MCC, MDM2, MSN, MTIF2, MYO10, NCAPD3, NCOA5,
NEDD8, NFKB1, NFKB2, NFKBIA, NFKBIB, NFKBIE, NIPSNAP1, NIPSNAP2, NRDC, NUAK1, NUAK2, NUDC, OGT, PDCD2, PDCD4, PER1, PIP4P1, POLR1A, POLR1B, POLR1D, POLR1E, POLR1G, POLR2H, POLR2L, PPP2R5E,
PPP6C, PPP6R1, PPP6R2, PREB, PRKACA, PRKCI, PRKDC, PRLR, PTGES3, PTPN14, PUF60, RAE1, RANBP1, RANBP2, RASAL2, RASSF5, RBX1, RCAN1, REL, RELA, RELB, REST, RNF213, RPRM, RTN3,
RTN4, SAFB, SAFB2, SCAMP3, SERPINB4, SGPL1, SIPA1L1, SKP1, SLC27A4, SLIRP, SQSTM1, SRP14, SRP9, STK3, STK4, SUN2, TBC1D15, TFAP4, TMEM192, TNF, TP63, TRAF3IP2, TRIM21, TUBGCP2, TUBGCP3,
UBB, UBC, UBE2D3, UBR2, UBR4, UBR5, USP37, USP47, VCP, VEGFA, WDFY3, WDR26, WEE1, WWC1, XPO1, XPO4, XPO5, YAP1, YLPM1, YWHAB, YWHAE, YWHAG, YWHAH, YWHAQ, ZNF207,
ZRANB1

Link: http://www.ncbi.nlm.nih.gov/gene/23291
